nucleus-vacuole junction assembly
Gallus gallus, Gene Ontology annotations

The aggregation, arrangement and bonding together of a set of components to form a nucleus-vacuole junction (NVJ), membrane contact sites formed between the vacuole membrane and the outer nuclear membrane. In S. cerevisiae these contacts are mediated through direct physical interaction between Vac8p and Nvj1p. The NVJ plays roles in piecemeal microautophagy of the nucleus and in the cytoplasm-to-vacuole targeting pathway.

Identifier: GO:0071562
Synonyms: nucleus-vacuole junction formation; NV junction assembly; NV junction formation; NVJ assembly; NVJ formation
Parent terms: is a cellular component assembly; is a organelle localization by membrane tethering
Aspect: biological process
Evidence codes: IEA electronic annotation

Genes annotated directly (1):
- LOC421690 (vacuolar protein 8-like): involved in, IEA
